Cell type: pericyte, placenta full term
Species: Homo sapiens
Database: Human Reference Atlas ASCT+B tables
Located in: umbilical vein; umbilical arteries; chorionic plate vessel; villous capillary; stem villous vessel; placental blood vessel
Organ: placenta full term
References: doi:10.1016/0014-4800(90)90037-e; doi:10.1007/s00441-003-0745-x; doi:10.1038/ng.2007.6

Gene markers (4):
- ACTA2 (actin alpha 2, smooth muscle)
- CSPG4 (chondroitin sulfate proteoglycan 4)
- DES (desmin)
- PDGFRB (platelet derived growth factor receptor beta)
